FEZ2 (Homo sapiens): relations recorded in MSigDB transcription factor motif sets

FEZ2 has its expression controlled by GABPA; GABPB2; GATA1; PAX2; SP1; STAT4; STAT5A; VSX1.